# securin

Organism: Homo sapiens
Source: Harmonizome dataset GeneRIF Biological Term Annotations
Set type: biological term
Association: gene-biological term associations from literature-supported statements describing functions of genes
Measurement: association by literature curation

Genes (15):
ESPL1, CDC27, SMC3, CDC23, H2AX, BUB1B, BTRC, CCNB1, CCNA2, PTTG1, TP53, GSK3B, CDC20, SMC1A, ANAPC10
